Organism: Homo sapiens
Source: miEAA, miRWalk GO mature

microRNAs (198):
hsa-miR-140-3p, hsa-miR-196a-5p, hsa-miR-99a-3p, hsa-miR-92a-3p, hsa-miR-335-5p, hsa-miR-423-5p, hsa-miR-340-3p, hsa-mir-31, hsa-miR-652-3p, hsa-miR-1-3p, hsa-miR-122-5p, hsa-miR-18a-5p, hsa-miR-19a-3p, hsa-miR-32-5p, hsa-miR-204-5p, hsa-miR-877-3p, hsa-let-7b-5p, hsa-miR-193b-3p, hsa-miR-365a-3p, hsa-miR-128-3p, hsa-miR-132-3p, hsa-miR-769-5p, hsa-miR-608, hsa-miR-223-3p, hsa-miR-222-3p,
hsa-miR-195-5p, hsa-miR-126-3p, hsa-miR-940, hsa-miR-4326, hsa-miR-3934-5p, hsa-miR-181c-5p, hsa-miR-331-3p, hsa-miR-30e-5p, hsa-miR-30d-5p, hsa-miR-455-5p, hsa-miR-149-5p, hsa-miR-216a-5p, hsa-miR-9-5p, hsa-miR-133a-3p, hsa-let-7c-5p, hsa-miR-106b-5p, hsa-miR-200a-3p, hsa-miR-296-3p, hsa-miR-99b-3p, hsa-miR-130a-3p, hsa-miR-942-5p, hsa-miR-215-5p, hsa-miR-10b-5p, hsa-miR-374b-5p, hsa-miR-187-3p,
hsa-miR-103a-3p, hsa-miR-29b-3p, hsa-miR-1307-3p, hsa-miR-125a-5p, hsa-miR-30c-5p, hsa-miR-328-3p, hsa-miR-30a-3p, hsa-miR-146a-5p, hsa-miR-484, hsa-miR-185-5p, hsa-miR-145-5p, hsa-miR-92b-3p, hsa-miR-605-5p, hsa-miR-196b-5p, hsa-miR-935, hsa-miR-93-5p, hsa-miR-30c-2-3p, hsa-miR-769-3p, hsa-miR-125b-5p, hsa-miR-18a-3p, hsa-miR-124-3p, hsa-miR-616-5p, hsa-miR-217-5p, hsa-miR-181a-5p, hsa-miR-378a-3p,
hsa-miR-744-5p, hsa-miR-20a-5p, hsa-miR-137-3p, hsa-miR-505-3p, hsa-miR-330-3p, hsa-miR-31-3p, hsa-miR-22-5p, hsa-miR-100-5p, hsa-miR-218-5p, hsa-miR-19b-3p, hsa-miR-505-5p, hsa-miR-200c-3p, hsa-miR-497-5p, hsa-miR-454-3p, hsa-miR-27a-3p, hsa-miR-17-5p, hsa-miR-342-3p, hsa-miR-378a-5p, hsa-miR-96-5p, hsa-miR-15b-3p, hsa-miR-320a-3p, hsa-let-7g-5p, hsa-miR-224-5p, hsa-miR-130b-5p, hsa-miR-1260b,
hsa-miR-17-3p, hsa-miR-30a-5p, hsa-miR-101-3p, hsa-miR-191-5p, hsa-miR-500a-3p, hsa-miR-337-3p, hsa-miR-15b-5p, hsa-miR-302b-3p, hsa-miR-1229-3p, hsa-miR-455-3p, hsa-miR-301a-3p, hsa-miR-192-5p, hsa-miR-3619-5p, hsa-miR-31-5p, hsa-miR-361-5p, hsa-let-7a-5p, hsa-miR-324-5p, hsa-miR-148b-3p, hsa-miR-99a-5p, hsa-miR-93-3p, hsa-miR-151a-5p, hsa-miR-1296-5p, hsa-miR-28-5p, hsa-miR-182-5p, hsa-miR-423-3p,
hsa-miR-205-5p, hsa-miR-373-3p, hsa-miR-708-5p, hsa-miR-15a-5p, hsa-miR-22-3p, hsa-let-7e-5p, hsa-miR-10a-5p, hsa-miR-320b, hsa-miR-181d-5p, hsa-miR-26b-5p, hsa-miR-7-5p, hsa-miR-181b-5p, hsa-miR-27b-3p, hsa-miR-30c-1-3p, hsa-miR-375-3p, hsa-miR-200b-3p, hsa-miR-425-5p, hsa-miR-211-5p, hsa-miR-320c, hsa-miR-29a-3p, hsa-miR-138-5p, hsa-miR-33a-5p, hsa-miR-194-5p, hsa-miR-142-3p, hsa-miR-1180-3p,
hsa-miR-130b-3p, hsa-miR-16-5p, hsa-miR-874-3p, hsa-miR-148a-3p, hsa-miR-501-5p, hsa-miR-29c-3p, hsa-miR-421, hsa-miR-1225-3p, hsa-miR-622, hsa-miR-615-3p, hsa-miR-451a, hsa-miR-340-5p, hsa-miR-25-3p, hsa-miR-197-3p, hsa-miR-429, hsa-miR-1226-3p, hsa-miR-98-5p, hsa-miR-339-5p, hsa-miR-143-3p, hsa-miR-141-3p, hsa-miR-107, hsa-miR-363-3p, hsa-miR-21-5p, hsa-miR-1250-5p, hsa-miR-361-3p,
hsa-miR-99b-5p, hsa-miR-24-3p, hsa-miR-372-3p, hsa-miR-23b-3p, hsa-miR-518b, hsa-miR-34a-5p, hsa-let-7f-5p, hsa-miR-155-5p, hsa-miR-1228-3p, hsa-miR-183-5p, hsa-miR-214-3p, hsa-miR-146b-5p, hsa-miR-324-3p, hsa-miR-877-5p, hsa-miR-30b-5p, hsa-miR-23a-3p, hsa-miR-92a-1-5p, hsa-miR-221-3p, hsa-miR-106a-5p, hsa-miR-186-5p, hsa-miR-26a-5p, hsa-miR-760, hsa-miR-589-3p

microRNA set: GO0005525 gtp binding
